mitotic metaphase plate congression (GO:0007080)
Caenorhabditis elegans, WormEnrichr library Coexpression Predicted GO Biological Process 2018

Set type: genes predicted for the term from their co-expression with genes already linked to it

Genes (77):
bub-3, T19H12.2, pri-1, cyk-4, dscc-1, fzy-1, cdk-1, lin-35, snfc-5, srrt-1, nasp-2, sut-6, mdf-2, wdr-5.1, lin-37, chk-1, tba-1, lin-53, sas-6, sex-1, set-1, plk-1, crn-1, capg-2, isw-1,
kbp-2, tdp-1, hel-1, ced-9, hsr-9, bud-31, mcm-10, ctf-4, cdl-1, skp-1, pcn-1, lin-65, tipn-1, sdc-1, efl-1, act-2, kle-2, pmlr-1, dsh-2, mes-4, pola-1, rsp-6, acin-1, rnr-1, icp-1,
brc-1, mcm-4, top-2, zen-4, ani-1, rfc-3, rpa-2, tim-1, mis-12, ran-1, pig-1, rae-1, scc-1, hcp-6, lin-54, ctr-9, top-1, ung-1, cyb-1, ari-1.2, mrg-1, pbrm-1, ergo-1, swsn-2.2, mcm-7,
ndc-80, rsp-2
